GTF2H1
Homo sapiens, miEAA, NPInter precursor

microRNAs (4):
- hsa-mir-99a
- hsa-mir-448
- hsa-mir-6807
- hsa-mir-191
